Regulator (lncRNA or gene): MVIH
Species: Homo sapiens
Database: LncTarD

Positively regulated targets (3):
- JUNB (JunB proto-oncogene, AP-1 transcription factor subunit): Pre-eclampsia, cell growth(+);angiogenesis(+); PMID 29083110
- MMP2 (matrix metallopeptidase 2): Non-small cell lung cancer, cell proliferation(+);cell invasion(+); PMID 24793017, 25491133
- MMP9 (matrix metallopeptidase 9): Non-small cell lung cancer, cell proliferation(+);cell invasion(+); PMID 24793017, 25491133

Negatively regulated targets (2):
- PGK1 (phosphoglycerate kinase 1): Glioblastoma, cell migration(+);cell invasion(+); PMID 33438023
- MIR302A (microRNA 302a): Glioblastoma, sponge, cell growth(+);cell migration(+);cell invasion(+);cell proliferation(+); PMID 33438023

Targets, other relation (1):
- ARID1A (AT-rich interaction domain 1A): Hepatocellular carcinoma, interact with protein, cell proliferation(-);cell migration(-); PMID 28716731
